Organism: Homo sapiens
Source: Harmonizome dataset DisGeNET Gene-Disease Associations
Set type: disease
Association: gene-disease associations curated from genetic association studies
Measurement: genetic association by data aggregation from genome-wide association and other genetic association studies

Genes (25):
ACAD8, AKIRIN2, BANK1, CD80, CD86, COMP, CREBRF, DUSP1, GPI, GSTM1, IL10, IL1A, IL1B, IL22, IL23A, IL9, LRBA, MEFV, MTX1, NFAT5, NGF, NR4A2, PTGS1, PTGS2, ZBTB7A

Gene list: Chronic Arthritis
Link: https://www.disgenet.org/browser/0/1/0/C0263680
